Gene set: Ganglioside GM2 (d18:1/14:0)
Organism: Homo sapiens
Source: Harmonizome dataset HMDB Metabolites of Enzymes
Set type: metabolite
Association: protein-metabolite associations by manual literature curation
Measurement: association by literature curation
Link: http://www.hmdb.ca/metabolites/HMDB11909

Genes (44):
- ST8SIA1 (ST8 alpha-N-acetyl-neuraminide alpha-2,8-sialyltransferase 1)
- CD1B (CD1b molecule)
- B3GALT5 (beta-1,3-galactosyltransferase 5)
- ST3GAL5 (ST3 beta-galactoside alpha-2,3-sialyltransferase 5)
- B4GALNT1 (beta-1,4-N-acetyl-galactosaminyltransferase 1)
- CPTP (ceramide-1-phosphate transfer protein)
- GPAA1 (glycosylphosphatidylinositol anchor attachment 1)
- PLEKHA8P1 (pleckstrin homology domain containing A8 pseudogene 1)
- GLTP (glycolipid transfer protein)
- PIGZ (phosphatidylinositol glycan anchor biosynthesis class Z (Gwada blood group))
- PIGH (phosphatidylinositol glycan anchor biosynthesis class H)
- CD1E (CD1e molecule)
- PIGA (phosphatidylinositol glycan anchor biosynthesis class A)
- NPC2 (NPC intracellular cholesterol transporter 2)
- PIGF (phosphatidylinositol glycan anchor biosynthesis class F)
- PIGK (phosphatidylinositol glycan anchor biosynthesis class K)
- PIGM (phosphatidylinositol glycan anchor biosynthesis class M)
- GBGT1 (globoside alpha-1,3-N-acetylgalactosaminyltransferase 1 (FORS blood group))
- PIGX (phosphatidylinositol glycan anchor biosynthesis class X)
- PIGU (phosphatidylinositol glycan anchor biosynthesis class U)
- NEU3 (neuraminidase 3)
- B3GALT4 (beta-1,3-galactosyltransferase 4)
- PIGG (phosphatidylinositol glycan anchor biosynthesis class G (EMM blood group))
- GLTPD2 (glycolipid transfer protein domain containing 2)
- GBA2 (glucosylceramidase beta 2)
- PIGP (phosphatidylinositol glycan anchor biosynthesis class P)
- PIGQ (phosphatidylinositol glycan anchor biosynthesis class Q)
- PIGT (phosphatidylinositol glycan anchor biosynthesis class T)
- CD1C (CD1c molecule)
- CD1A (CD1a molecule)
- PIGO (phosphatidylinositol glycan anchor biosynthesis class O)
- PLEKHA8 (pleckstrin homology domain containing A8)
- CD1D (CD1d molecule)
- PIGN (phosphatidylinositol glycan anchor biosynthesis class N)
- PIGY (phosphatidylinositol glycan anchor biosynthesis class Y)
- B3GNT5 (UDP-GlcNAc:betaGal beta-1,3-N-acetylglucosaminyltransferase 5)
- PIGL (phosphatidylinositol glycan anchor biosynthesis class L)
- PIGW (phosphatidylinositol glycan anchor biosynthesis class W)
- GM2A (ganglioside GM2 activator)
- PIGB (phosphatidylinositol glycan anchor biosynthesis class B)
- PIGC (phosphatidylinositol glycan anchor biosynthesis class C)
- PIGS (phosphatidylinositol glycan anchor biosynthesis class S)
- LBP (lipopolysaccharide binding protein)
- PIGV (phosphatidylinositol glycan anchor biosynthesis class V)
